Organism: Schizosaccharomyces pombe
Source: PomBase single-locus phenotype annotations

Genes whose perturbation gives this phenotype (18):
- cdc28 (ATP-dependent RNA helicase Cdc28): cdc28-P8 (unknown, Not assayed or wild type, gel electrophoresis) PMID:8862522; prp8-1 (unknown, Not assayed or wild type, gel electrophoresis) PMID:9003295
- cdc5 (splicing factor Cdc5): cdc5+ (wild_type, Knockdown, gel electrophoresis) PMID:10409726
- cwf2 (active spliceosome conformation promoter Cwf2): prp3-5 (unknown, Not assayed or wild type, gel electrophoresis) PMID:9003295; prp3-3 (unknown, Not assayed or wild type, gel electrophoresis) PMID:9003295; prp3-4 (unknown, Not assayed or wild type, gel electrophoresis) PMID:9003295
- mpn1 (3'-5'-RNA exonuclease Mpn1): mpn1delta (deletion, transcript expression level) PMID:23022480
- pac1 (double-strand-specific ribonuclease Pac1): pac1-A342T (amino_acid_mutation, Not assayed or wild type, transcript expression level) PMID:2406130; pac1-A342T (amino_acid_mutation, Not assayed or wild type, gel electrophoresis) PMID:10445882
- prp1 (U4/U6-U5 snRNP complex subunit Prp1): prp1-ts (unknown, Not assayed or wild type, gel electrophoresis) PMID:2798130; prp1-1 (amino_acid_mutation, Not assayed or wild type, gel electrophoresis) PMID:8862522; prp1-4 (amino_acid_mutation, Not assayed or wild type, gel electrophoresis) PMID:9003295; 1 more
- prp10 (U2 snRNP-associated protein SF3B1): prp10-1 (amino_acid_mutation, Not assayed or wild type, gel electrophoresis) PMID:9003295
- prp11 (ATP-dependent RNA helicase Prp11): prp11-1 (unknown, Not assayed or wild type, gel electrophoresis) PMID:9003295
- prp12 (U2 snRNP-associated protein): prp12-1 (nucleotide_mutation, Not assayed or wild type, gel electrophoresis) PMID:9003295
- prp16 (ATP-dependent RNA helicase Prp16): prp16-1 (unknown, Not assayed or wild type, gel electrophoresis) PMID:9003295; prp16-2 (partial_amino_acid_deletion, Not assayed or wild type, gel electrophoresis) PMID:9003295
- prp2 (U2 small nuclear RNA auxiliary factor small subunit, U2AF-59): prp2-ts (unknown, Not assayed or wild type, gel electrophoresis) PMID:2798130; prp2-2 (amino_acid_mutation, Not assayed or wild type, gel electrophoresis) PMID:9003295; prp2-C387Y (amino_acid_mutation, Not assayed or wild type, gel electrophoresis) PMID:9003295
- prp3 (U4/U5/U6 small nuclear ribonucleoprotein complex subunit Prp3): prp3-ts (unknown, Not assayed or wild type, gel electrophoresis) PMID:2798130; prp3-2 (unknown, Not assayed or wild type, gel electrophoresis) PMID:9745017
- prp4 (serine/threonine protein kinase Prp4): prp4-2 (unknown, Not assayed or wild type, gel electrophoresis) PMID:9745017
- prp5 (Prp19 complex WD repeat protein Prp5): prp5-1 (unknown, Not assayed or wild type, gel electrophoresis) PMID:9745017; prp5-1 (unknown, Not assayed or wild type, gel electrophoresis) PMID:8862522
- saf5 (protein saf5): saf5delta (deletion, gel electrophoresis) PMID:24298023
- snoZ30 (ncRNA): snoZ30delta (deletion, gel electrophoresis) PMID:11842100
- snu1 (ncRNA): snu1+ (wild_type, Knockdown, gel electrophoresis) PMID:8665408
- snu4 (ncRNA): prp13-1 (nucleotide_mutation, Not assayed or wild type, gel electrophoresis) PMID:9003295

Phenotype: decreased snRNA splicing
A cellular process phenotype observed in the vegetative growth phase of the life cycle in which the occurrence of splicing of small nuclear RNA (snRNA) primary transcripts is decreased.
Identifier: FYPO:0003041
Synonyms: decreased snRNA primary transcript RNA splicing; decreased snRNA splicing during vegetative growth; increased snRNA splicing, via transesterification reactions with bulged adenosine as nucleophile; reduced snRNA splicing
Parent terms: is a decreased RNA splicing, via splicosome
